Phenotype: persistent truncus arteriosus type ii
Species: Mus musculus
Database: Mouse Genome Informatics, Mammalian Phenotype annotations of single-gene genotypes
Description: complete failure of the common arterial trunk opening out of both ventricles to divide into the aorta and pulmonary artery during development; type II is characterized by separate but proximate origins of the left and right pulmonary arterial branches from the posterolateral aspect of the common arterial trunk
Identifier: MP:0011662
Synonyms: PTA, type II
Parent terms: is a persistent truncus arteriosus

Genes whose perturbation gives this phenotype (2):
- Tab1 (TGF-beta activated kinase 1/MAP3K7 binding protein 1): Tab1<b2b449Clo>/Tab1<b2b449Clo>
- Plxnd1 (plexin D1): Plxnd1<b2b553Clo>/Plxnd1<b2b553Clo>; Plxnd1<b2b1863Clo>/Plxnd1<b2b1863Clo>
